LMLN (Homo sapiens): relations recorded in curated interaction databases

LMLN interacts with BAGE2 (BioGRID) [PMID 33961781]; BRICD5 (BioGRID) [PMID 33961781]; CLEC12B (BioGRID) [PMID 33961781]; CLGN (BioGRID) [PMID 33961781]; DEFB125 (BioGRID) [PMID 33961781]; F9 (IntAct/BioGRID) [PMID 28514442, 33961781]; HNRNPL (BioGRID) [PMID 28611215]; IGFL3 (BioGRID) [PMID 33961781]; IL17RB (BioGRID) [PMID 33961781]; ISLR (IntAct/BioGRID) [PMID 28514442, 33961781]; LCN6 (BioGRID) [PMID 33961781]; LLCFC1 (BioGRID) [PMID 33961781]; LYPD4 (IntAct/BioGRID) [PMID 28514442, 33961781]; NLN (BioGRID) [PMID 33961781]; NUP43 (BioGRID) [PMID 26912792]; PIP (BioGRID) [PMID 33961781]; PON2 (IntAct/BioGRID) [PMID 26186194, 28514442, 33961781]; PRSS53 (BioGRID) [PMID 33961781]; RLN1 (BioGRID) [PMID 33961781]; SLURP1 (BioGRID) [PMID 33961781]; TAFAZZIN (IntAct/BioGRID) [PMID 28514442, 33961781]; TMEM25 (IntAct/BioGRID) [PMID 26186194, 28514442, 33961781]; TRAV20 (BioGRID) [PMID 33961781]; VIRMA (BioGRID) [PMID 29507755]; WFDC11 (BioGRID) [PMID 33961781].